# DMBX1 (diencephalon/mesencephalon homeobox 1)

Organism: Homo sapiens
Source: ChEA3, ARCHS4 co-expression library
Content: the 300 genes whose expression follows the factor's most closely across public RNA-seq samples

Co-expressed genes (300):
OR5D16, OR6N2, ARGFXP2, PVALEF, ANO2, PPIE, ZNF716, TCF23, FAM221A, NICN1, MORN3, OR7D2, KCNG4, RHBG, NBEAL1, CYB5R5, OLA1P3, ZNF713, GTF2IRD2, TRIM73, TMEM266, ZBTB8B, HOGA1, NPFFR1, ADGRD2,
CLCN2, ASB18, MOGAT3, TSSC2, NMTRS-TGA3-1, IGHD1-1, IGHD1-14, IGHD1-20, IGHD1-26, IGHD1-7, IGHD1OR15-1A, IGHD1OR15-1B, IGHD2-21, IGHD4-11, IGHD4-17, IGHD4-23, IGHD4-4, IGHD4OR15-4A, IGHD4OR15-4B, IGHD5-12, IGHD5-18, IGHD5-24, IGHD5-5, IGHD5OR15-5A, IGHD5OR15-5B,
IGHD6-13, IGHD6-19, IGHD6-25, IGHD6-6, IGHD7-27, IGHVIII-22-2, TRBD1, TRDD1, TRDD2, TRDD3, TRIM60P10Y, PDZD7, ELOCP4, IGHD3OR15-3A, IGHD3OR15-3B, ZIK1P1, CA5A, TSPY21P, KRTAP5-14P, IZUMO2, ELOCP13, YWHAEP2, TRIM72, TSPY16P, MTND3P3,
PDE4C, IGHD2OR15-2A, IGHD2OR15-2B, ZNF793, ZNF382, ELOCP9, CDY8P, ACBD7, RPS6P20, ZNF556, RPL31, MTND3P20, LRRC57, PKD1L2, ATP1A4, ZNF674, DLEU1, C5AR2, STPG1, SLC52A1, ZNF850, CYP27C1, CCDC150, BNIP3P37, MORN1,
AP4S1, TSLIG3C, LINC02210, AMD1P4, TMEM68, IGKV2D-36, SH2D3A, IZUMO1, TLCD2, ELOCP10, ELOCP34, RDH13, FAAP24, RNFT2, ZNF774, NMNAT1, CYP3A43, PROSER3, GEMIN6, HCAR1, FAM227A, PDCD6IPP2, STMND1, MRPS17P1, ATP8B3,
DAND5, HSCB, KIR3DX1, XPNPEP3, ZBTB8A, RILPL1, ATP6AP1L, OTUD6A, CCNB3P1, ZNF500, CATSPERG, ZNF665, SPIRE2, ZNF554, TMEM105, PRR19, ZNF835, ISY1-RAB43, CRYBB2P1, TERB1, ATXN7L3, FOXL2NB, KCTD19, PXMP4, CRIPTOP1,
ZNF320, BRK1P2, PMCHL2, GOLGA6L1, USP9YP24, CFAP74, LHFPL5, SLC51A, BCAS4, PPP5D1P, CABP4, MRLN, PCDHGA8, ZNF891, OR5H8, SDHAF4, INGX, KIF6, BCL2L14, USHBP1, ZNF805, ZNF396, ZNF20, KLC3, ZNF969P,
ESRRB, NOP9, PCDHGA6, CHCHD5, IGHVII-67-1, CATIP, LRRC36, NUGGC, GRM6, WDR1, COX6B2, LRRD1, ELOCP33, TMEM116, CTCFL, DMC1, LY6G5B, NEK5, PTGES3L, UBE2V1P7, RBM22P2, SIGLEC11, GABPB2, NFE2L1, MCF2L2,
MYH9, TSPAN10, AS3MT, FER1L5, F2RL3, ZNF738, TMEM256, MSH5, KCNJ14, DAPK2, SPATA6L, ZNF70, SLC35E3, LASP1NB, P2RX5-TAX1BP3, WFDC1, PLA2G4C, SLC26A8, ASPA, UQCRHL, IDO2, CEACAM22P, ZNF431, U2AF2, ELOCP17,
ZNF273, BLTP2, ZNF383, ABHD1, PAAF1, OPRD1, RAB35, TAF8, MINK1, FAM9B, ACTG1P9, HYKK, STRC, SZRD1, APH1A, MAP3K15, ZNF385C, PTP4A1P5, CCDC200, IHO1, ZNF726, AFMID, GSDMA, DRC8, RBMY2UP,
PCBD2, MYL10, PPP1R9B, ZNF8, MAGEB10, XKR5, TCTN2, ZNF99, LRRC74B, PDE11A, TMEM52B, ANXA6, VENTX, ZNF321P, CHMP4B, BCL2L15, SH2D6, CATSPER2, FAM74A4, HDLBP, PSPN, BNIP3P28, UPF1, TAOK2, DRAXIN,
EPPIN, CFAP221, PCDHA9, TMEM213, LRRC37A5P, TLN1, CNKSR3, PCDHB1, SFXN2, PCDHA10, DDX50P1, CA6, CATSPER2P1, TCEANC2, ABRAXAS1, CYP4F8, SLC14A2, ZDHHC24, ZNF785, CRPPA, ZNF568, DCDC1, PLA2G2C, ZBTB25, CLN3
